Organism: Homo sapiens
Source: Probes & Drugs

Targets (5):
- DDR1 (discoidin domain receptor tyrosine kinase 1): biochemical pActivity 8.3
- BRAF (B-Raf proto-oncogene, serine/threonine kinase): biochemical pActivity 8.11
- RAF1 (Raf-1 proto-oncogene, serine/threonine kinase): biochemical pActivity 8.15
- DDR2 (discoidin domain receptor tyrosine kinase 2): biochemical pActivity 8.0
- CSF1R (colony stimulating factor 1 receptor): biochemical pActivity 8.4

Compound: US9156852, 83
